Organism: Mus musculus
Source: TransmiR v3, ChIP-seq

Level 1: binding at a predicted promoter (195):
mmu-mir-421, mmu-mir-499, mmu-mir-1946a, mmu-mir-7658, mmu-mir-7062, mmu-mir-12187, mmu-mir-7055, mmu-mir-130b, mmu-mir-592, mmu-mir-3086, mmu-mir-3074-2, mmu-mir-1963, mmu-mir-5136, mmu-mir-3076, mmu-mir-125b-1, mmu-mir-218-1, mmu-mir-125a, mmu-mir-6988, mmu-mir-1893, mmu-mir-12191, mmu-mir-301b, mmu-mir-1946b, mmu-mir-7057, mmu-mir-1981, mmu-mir-126a,
mmu-mir-15a, mmu-mir-7223, mmu-mir-8116, mmu-mir-1927, mmu-mir-12195, mmu-mir-6896, mmu-mir-7117, mmu-mir-6376, mmu-mir-3962, mmu-mir-12206, mmu-mir-17, mmu-mir-6413, mmu-mir-7085, mmu-mir-6236, mmu-mir-7226, mmu-mir-10a, mmu-mir-344d-2, mmu-mir-350, mmu-mir-484, mmu-mir-335, mmu-mir-6353, mmu-mir-12193, mmu-mir-6370, mmu-mir-7578, mmu-mir-196a-2,
mmu-mir-688, mmu-mir-7025, mmu-mir-3971, mmu-mir-212, mmu-mir-9-2, mmu-mir-29b-1, mmu-mir-1903, mmu-mir-1932, mmu-mir-92a-1, mmu-mir-101c, mmu-mir-30a, mmu-mir-762, mmu-mir-1956, mmu-mir-6409, mmu-mir-3092, mmu-let-7e, mmu-mir-6372, mmu-let-7i, mmu-mir-23b, mmu-mir-12205, mmu-mir-296, mmu-mir-6349, mmu-mir-1955, mmu-mir-6352, mmu-mir-204,
mmu-mir-466i, mmu-mir-7080, mmu-mir-466f-4, mmu-mir-449a, mmu-mir-6402, mmu-mir-194-2, mmu-mir-19b-1, mmu-mir-12202, mmu-mir-19a, mmu-mir-218-2, mmu-mir-879, mmu-mir-9-3, mmu-mir-5104b, mmu-mir-3960, mmu-mir-20a, mmu-mir-5112, mmu-mir-195a, mmu-mir-7004, mmu-mir-5620, mmu-mir-12181, mmu-mir-130c, mmu-mir-5106, mmu-mir-6539, mmu-mir-192, mmu-mir-6414,
mmu-mir-375, mmu-mir-449c, mmu-mir-8105, mmu-mir-3073b, mmu-mir-1970c, mmu-mir-146b, mmu-mir-3099, mmu-mir-7119, mmu-mir-483, mmu-mir-12180, mmu-mir-12192, mmu-mir-3064, mmu-mir-3083b, mmu-mir-30c-2, mmu-mir-3083, mmu-mir-211, mmu-mir-8091, mmu-mir-3100, mmu-mir-759, mmu-mir-3065, mmu-mir-504, mmu-mir-497b, mmu-mir-3057, mmu-mir-7676-2, mmu-mir-124-3,
mmu-mir-18a, mmu-mir-7006, mmu-mir-6940, mmu-mir-1190, mmu-mir-1928, mmu-mir-1936, mmu-mir-138-2, mmu-mir-3106, mmu-mir-1945, mmu-mir-12196, mmu-mir-6917, mmu-mir-497a, mmu-mir-486a, mmu-mir-12185, mmu-mir-7687, mmu-mir-760, mmu-mir-139, mmu-mir-8109, mmu-mir-5119, mmu-mir-615, mmu-mir-6986, mmu-mir-137, mmu-mir-190b, mmu-mir-92b, mmu-mir-449b,
mmu-mir-7688, mmu-mir-5627, mmu-mir-1942, mmu-mir-24-1, mmu-mir-6995, mmu-mir-6964, mmu-mir-1970b, mmu-mir-6537, mmu-mir-12197, mmu-mir-6991, mmu-mir-5615-1, mmu-mir-7033, mmu-mir-3473c, mmu-mir-1231, mmu-mir-7005, mmu-mir-298, mmu-mir-6367, mmu-mir-140, mmu-mir-713, mmu-mir-12184, mmu-mir-344d-1, mmu-mir-6956, mmu-mir-99b, mmu-mir-342, mmu-mir-3102,
mmu-mir-29a, mmu-mir-6939, mmu-mir-6982, mmu-mir-16-1, mmu-mir-208b, mmu-mir-12200, mmu-mir-695, mmu-mir-6369, mmu-mir-21c, mmu-mir-2861, mmu-mir-27b, mmu-mir-7220, mmu-mir-8099-1, mmu-mir-8111, mmu-mir-7023, mmu-mir-874, mmu-mir-7653, mmu-mir-674, mmu-mir-374b, mmu-mir-132

Level 2: binding at a promoter supported by high-throughput data (323):
mmu-let-7a-1, mmu-let-7a-2, mmu-let-7d, mmu-let-7f-1, mmu-let-7f-2, mmu-let-7g, mmu-mir-100, mmu-mir-101b, mmu-mir-103-1, mmu-mir-103-2, mmu-mir-106b, mmu-mir-1191a, mmu-mir-1192, mmu-mir-128-1, mmu-mir-1291, mmu-mir-1306, mmu-mir-133a-1, mmu-mir-133a-2, mmu-mir-143, mmu-mir-145a, mmu-mir-147, mmu-mir-148b, mmu-mir-155, mmu-mir-15b, mmu-mir-16-2,
mmu-mir-181a-1, mmu-mir-181b-1, mmu-mir-1839, mmu-mir-1843b, mmu-mir-185, mmu-mir-186, mmu-mir-188, mmu-mir-1892, mmu-mir-1894, mmu-mir-191, mmu-mir-1929, mmu-mir-1931, mmu-mir-1933, mmu-mir-1934, mmu-mir-1938, mmu-mir-1943, mmu-mir-1947, mmu-mir-1949, mmu-mir-1950, mmu-mir-1951, mmu-mir-1958, mmu-mir-1960, mmu-mir-1962, mmu-mir-1964, mmu-mir-1967,
mmu-mir-1982, mmu-mir-199a-2, mmu-mir-1a-1, mmu-mir-1a-2, mmu-mir-1b, mmu-mir-207, mmu-mir-208a, mmu-mir-210, mmu-mir-214, mmu-mir-219b, mmu-mir-21a, mmu-mir-22, mmu-mir-25, mmu-mir-26a-2, mmu-mir-26b, mmu-mir-28a, mmu-mir-29b-2, mmu-mir-29c, mmu-mir-301a, mmu-mir-3060, mmu-mir-3061, mmu-mir-3062, mmu-mir-3068, mmu-mir-3069, mmu-mir-3077,
mmu-mir-3081, mmu-mir-3082, mmu-mir-3084-1, mmu-mir-3084-2, mmu-mir-3087, mmu-mir-3091, mmu-mir-3094, mmu-mir-3098, mmu-mir-30c-1, mmu-mir-30d, mmu-mir-30e, mmu-mir-3101, mmu-mir-3112, mmu-mir-3113, mmu-mir-320, mmu-mir-33, mmu-mir-331, mmu-mir-339, mmu-mir-343, mmu-mir-345, mmu-mir-3473d, mmu-mir-3473e, mmu-mir-3473f, mmu-mir-3473g, mmu-mir-3474,
mmu-mir-3535, mmu-mir-3569, mmu-mir-3572, mmu-mir-3618, mmu-mir-362, mmu-mir-423, mmu-mir-425, mmu-mir-455, mmu-mir-466q, mmu-mir-491, mmu-mir-500, mmu-mir-501, mmu-mir-5100, mmu-mir-5113, mmu-mir-5116, mmu-mir-5121, mmu-mir-5122, mmu-mir-5123, mmu-mir-5124a, mmu-mir-5125, mmu-mir-5128, mmu-mir-5129, mmu-mir-5130, mmu-mir-5133, mmu-mir-5134,
mmu-mir-532, mmu-mir-546, mmu-mir-5616, mmu-mir-5618, mmu-mir-5619, mmu-mir-5621, mmu-mir-5622, mmu-mir-6345, mmu-mir-6359, mmu-mir-6371, mmu-mir-6387, mmu-mir-6391, mmu-mir-6392, mmu-mir-6399, mmu-mir-6403, mmu-mir-6407, mmu-mir-6418, mmu-mir-6516, mmu-mir-6538, mmu-mir-6540, mmu-mir-6541, mmu-mir-664, mmu-mir-6769b, mmu-mir-677, mmu-mir-678,
mmu-mir-686, mmu-mir-6897, mmu-mir-6898, mmu-mir-6899, mmu-mir-6900, mmu-mir-6901, mmu-mir-6902, mmu-mir-6904, mmu-mir-6905, mmu-mir-6907, mmu-mir-6908, mmu-mir-6910, mmu-mir-6911, mmu-mir-6912, mmu-mir-6913, mmu-mir-6916, mmu-mir-692-1, mmu-mir-6920, mmu-mir-6921, mmu-mir-6922, mmu-mir-6925, mmu-mir-6928, mmu-mir-6929, mmu-mir-693, mmu-mir-6930,
mmu-mir-6931, mmu-mir-6933, mmu-mir-6935, mmu-mir-6936, mmu-mir-694, mmu-mir-6943, mmu-mir-6945, mmu-mir-6946, mmu-mir-6947, mmu-mir-6948, mmu-mir-6951, mmu-mir-6952, mmu-mir-6954, mmu-mir-6955, mmu-mir-6958, mmu-mir-6959, mmu-mir-6960, mmu-mir-6962, mmu-mir-6963, mmu-mir-6965, mmu-mir-6966, mmu-mir-6967-1, mmu-mir-6967-2, mmu-mir-6968, mmu-mir-697,
mmu-mir-6970, mmu-mir-6971, mmu-mir-6975, mmu-mir-6976, mmu-mir-6977, mmu-mir-6979, mmu-mir-6984, mmu-mir-6985, mmu-mir-6987, mmu-mir-6990, mmu-mir-6992, mmu-mir-6993, mmu-mir-6994, mmu-mir-6997, mmu-mir-6998, mmu-mir-6999, mmu-mir-7002, mmu-mir-7003, mmu-mir-7008, mmu-mir-7009, mmu-mir-7012, mmu-mir-7013, mmu-mir-7015, mmu-mir-7016, mmu-mir-7017,
mmu-mir-7018, mmu-mir-7019, mmu-mir-702, mmu-mir-7020, mmu-mir-7021, mmu-mir-7024, mmu-mir-7026, mmu-mir-7027, mmu-mir-7028, mmu-mir-7031, mmu-mir-7034, mmu-mir-7035, mmu-mir-7036a, mmu-mir-7036b, mmu-mir-7037, mmu-mir-7038, mmu-mir-704, mmu-mir-7041, mmu-mir-7042, mmu-mir-7046, mmu-mir-7048, mmu-mir-7049, mmu-mir-705, mmu-mir-7051, mmu-mir-7052,
mmu-mir-7053, mmu-mir-7054, mmu-mir-7059, mmu-mir-706, mmu-mir-7060, mmu-mir-7061, mmu-mir-7063, mmu-mir-7065, mmu-mir-7067, mmu-mir-7068, mmu-mir-7069, mmu-mir-707, mmu-mir-7071, mmu-mir-7073, mmu-mir-7075, mmu-mir-7079, mmu-mir-7081, mmu-mir-7082, mmu-mir-7083, mmu-mir-7087, mmu-mir-7089, mmu-mir-709, mmu-mir-7090, mmu-mir-7092, mmu-mir-7115,
mmu-mir-7116, mmu-mir-719, mmu-mir-7219, mmu-mir-7225, mmu-mir-7227, mmu-mir-7236, mmu-mir-7237, mmu-mir-7238, mmu-mir-7243, mmu-mir-744, mmu-mir-761, mmu-mir-7646, mmu-mir-7647, mmu-mir-7651, mmu-mir-7652, mmu-mir-7655, mmu-mir-7660, mmu-mir-7661, mmu-mir-7663, mmu-mir-7664, mmu-mir-7665, mmu-mir-7667, mmu-mir-7669, mmu-mir-7670, mmu-mir-7672,
mmu-mir-7674, mmu-mir-7675, mmu-mir-7682, mmu-mir-7a-1, mmu-mir-7a-2, mmu-mir-8093, mmu-mir-8094, mmu-mir-8097, mmu-mir-8098, mmu-mir-8101, mmu-mir-8102, mmu-mir-8103, mmu-mir-8106, mmu-mir-8107, mmu-mir-8108, mmu-mir-8112, mmu-mir-8114, mmu-mir-8118, mmu-mir-872, mmu-mir-877, mmu-mir-93, mmu-mir-9769, mmu-mir-98

Transcription factor: Srf (serum response factor)
